Organism: Homo sapiens
Source: Enrichr library Jensen DISEASES
Set type: genes associated with a disease
Resource: http://diseases.jensenlab.org/

Genes (14):
- SKIC2 (SKI2 subunit of superkiller complex)
- VEGFB (vascular endothelial growth factor B)
- KDR (kinase insert domain receptor)
- VLDLR (very low density lipoprotein receptor)
- CFHR4 (complement factor H related 4)
- PGF (placental growth factor)
- ARMS2 (age-related maculopathy susceptibility 2)
- CFB (complement factor B)
- VEGFA (vascular endothelial growth factor A)
- PLEKHA1 (pleckstrin homology domain containing A1)
- RAP2A (RAP2A, member of RAS oncogene family)
- VAX2OS1
- NELFE (negative elongation factor complex member E)
- SHROOM3 (shroom family member 3)

Gene list: Kuhnt-Junius degeneration
